GO term: LUBAC complex
Species: Caenorhabditis elegans
Database: Gene Ontology annotations
Description: A ubiquitin ligase complex that catalyzes linear head-to-tail polyubiquitin conjugation on its targets. In human the complex consists of RBCK1, RNF31 and SHARPIN, and has an MW of approximately 600 kDa, suggesting a heteromultimeric assembly of its subunits. LUBAC stands for Linear Ubiquitin Chain Assembly Complex.
Identifier: GO:0071797
Parent terms: is a ubiquitin ligase complex
Aspect: cellular component
Evidence codes: IBA biological aspect of ancestor

Genes annotated directly (1):
- Y57A10A.31 (RING-type domain-containing protein): part of, IBA
